# glucose 6-phosphate metabolic process (GO:0051156)

Organism: Homo sapiens
Source: miEAA, GO Annotations indirect mature

microRNAs (179):
hsa-miR-603, hsa-miR-4789-3p, hsa-miR-4302, hsa-miR-8485, hsa-miR-4309, hsa-miR-513c-5p, hsa-miR-454-3p, hsa-miR-6129, hsa-miR-4295, hsa-miR-6837-5p, hsa-miR-1-3p, hsa-miR-4284, hsa-miR-6795-5p, hsa-miR-6760-3p, hsa-miR-504-3p, hsa-let-7b-5p, hsa-miR-4298, hsa-miR-329-3p, hsa-miR-571, hsa-miR-3189-5p, hsa-miR-6734-5p, hsa-miR-6831-3p, hsa-miR-6130, hsa-miR-6769b-5p, hsa-miR-6890-3p,
hsa-miR-1304-3p, hsa-miR-4685-5p, hsa-miR-1180-3p, hsa-miR-6127, hsa-miR-216a-3p, hsa-miR-4536-5p, hsa-miR-4758-3p, hsa-miR-8089, hsa-miR-4697-5p, hsa-miR-335-5p, hsa-miR-5692a, hsa-miR-3924, hsa-miR-4488, hsa-miR-19a-3p, hsa-miR-4726-3p, hsa-miR-6072, hsa-miR-6798-5p, hsa-miR-6165, hsa-miR-106a-3p, hsa-miR-4786-5p, hsa-miR-3198, hsa-miR-130b-3p, hsa-miR-20a-3p, hsa-miR-3941, hsa-miR-5011-5p,
hsa-miR-3650, hsa-miR-627-3p, hsa-miR-10a-5p, hsa-miR-6769a-5p, hsa-miR-4509, hsa-miR-514b-5p, hsa-miR-1302, hsa-miR-4638-5p, hsa-miR-203a-3p, hsa-miR-1226-5p, hsa-miR-92b-5p, hsa-miR-4799-5p, hsa-miR-3675-5p, hsa-miR-301a-3p, hsa-miR-93-5p, hsa-miR-539-3p, hsa-miR-4789-5p, hsa-miR-346, hsa-miR-484, hsa-miR-23b-3p, hsa-miR-6891-3p, hsa-miR-6758-3p, hsa-miR-128-3p, hsa-miR-6079, hsa-miR-4510,
hsa-miR-6818-3p, hsa-miR-5196-3p, hsa-miR-6875-5p, hsa-miR-6848-5p, hsa-miR-301b-3p, hsa-miR-149-5p, hsa-miR-3678-3p, hsa-miR-1229-3p, hsa-miR-331-3p, hsa-miR-125a-5p, hsa-miR-122-5p, hsa-miR-8080, hsa-miR-377-5p, hsa-miR-190a-3p, hsa-miR-6728-3p, hsa-miR-409-3p, hsa-miR-574-5p, hsa-miR-3666, hsa-miR-193b-3p, hsa-miR-4468, hsa-miR-206, hsa-miR-6133, hsa-miR-99b-5p, hsa-miR-671-5p, hsa-miR-1237-5p,
hsa-miR-223-5p, hsa-miR-4533, hsa-miR-485-3p, hsa-miR-1295b-3p, hsa-miR-2467-3p, hsa-miR-136-3p, hsa-miR-375-3p, hsa-miR-92a-2-5p, hsa-miR-17-5p, hsa-miR-5699-5p, hsa-miR-4762-5p, hsa-miR-30a-5p, hsa-miR-6890-5p, hsa-miR-3909, hsa-miR-92b-3p, hsa-miR-130a-3p, hsa-miR-1307-3p, hsa-miR-296-3p, hsa-miR-7113-5p, hsa-miR-10b-5p, hsa-miR-6733-3p, hsa-miR-181b-5p, hsa-miR-26b-5p, hsa-miR-615-3p, hsa-miR-143-3p,
hsa-miR-155-5p, hsa-miR-34a-5p, hsa-miR-4668-5p, hsa-miR-3126-5p, hsa-miR-664a-3p, hsa-miR-98-5p, hsa-miR-4772-3p, hsa-miR-6074, hsa-miR-5580-3p, hsa-miR-362-3p, hsa-miR-3681-3p, hsa-miR-6805-5p, hsa-miR-3163, hsa-miR-4524a-3p, hsa-miR-4524b-3p, hsa-miR-1277-5p, hsa-miR-541-3p, hsa-miR-654-5p, hsa-miR-125b-5p, hsa-miR-568, hsa-miR-652-3p, hsa-miR-4793-5p, hsa-miR-6821-5p, hsa-miR-4311, hsa-miR-593-3p,
hsa-miR-6846-5p, hsa-miR-4283, hsa-miR-760, hsa-miR-365a-3p, hsa-miR-3662, hsa-miR-3191-3p, hsa-miR-365b-3p, hsa-miR-6895-3p, hsa-miR-1296-5p, hsa-miR-378a-5p, hsa-miR-6834-5p, hsa-miR-4648, hsa-miR-124-3p, hsa-miR-577, hsa-miR-6741-3p, hsa-miR-23a-3p, hsa-miR-6867-5p, hsa-miR-1298-3p, hsa-miR-3202, hsa-miR-576-5p, hsa-miR-6852-3p, hsa-miR-202-5p, hsa-miR-1253, hsa-miR-2861, hsa-miR-33b-5p,
hsa-miR-4263, hsa-miR-4744, hsa-miR-6887-5p, hsa-miR-199a-5p
